Organism: Mus musculus
Source: miEAA, GO Annotations indirect mature

microRNAs (248):
mmu-let-7a-5p, mmu-let-7b-5p, mmu-let-7c-5p, mmu-let-7d-5p, mmu-let-7e-5p, mmu-let-7f-5p, mmu-let-7g-5p, mmu-let-7i-5p, mmu-miR-106a-5p, mmu-miR-106b-5p, mmu-miR-1187, mmu-miR-1188-5p, mmu-miR-1192, mmu-miR-1195, mmu-miR-1198-5p, mmu-miR-1199-5p, mmu-miR-124-3p, mmu-miR-1251-5p, mmu-miR-1264-3p, mmu-miR-129-1-3p, mmu-miR-129-2-3p, mmu-miR-129-5p, mmu-miR-136-5p, mmu-miR-139-5p, mmu-miR-140-5p,
mmu-miR-141-3p, mmu-miR-142a-5p, mmu-miR-144-3p, mmu-miR-146a-5p, mmu-miR-149-5p, mmu-miR-150-5p, mmu-miR-155-5p, mmu-miR-15a-5p, mmu-miR-15b-5p, mmu-miR-16-5p, mmu-miR-17-5p, mmu-miR-181a-5p, mmu-miR-181b-5p, mmu-miR-185-5p, mmu-miR-188-3p, mmu-miR-188-5p, mmu-miR-1894-5p, mmu-miR-1896, mmu-miR-1897-5p, mmu-miR-18a-5p, mmu-miR-18b-5p, mmu-miR-1906, mmu-miR-1907, mmu-miR-190a-5p, mmu-miR-1912-3p,
mmu-miR-1928, mmu-miR-194-5p, mmu-miR-1943-5p, mmu-miR-1955-3p, mmu-miR-1958, mmu-miR-195a-5p, mmu-miR-1961, mmu-miR-199a-5p, mmu-miR-19a-3p, mmu-miR-19b-3p, mmu-miR-1b-5p, mmu-miR-200a-3p, mmu-miR-200b-3p, mmu-miR-200c-3p, mmu-miR-201-5p, mmu-miR-205-5p, mmu-miR-20a-5p, mmu-miR-20b-5p, mmu-miR-214-3p, mmu-miR-216b-5p, mmu-miR-218-5p, mmu-miR-21a-5p, mmu-miR-221-3p, mmu-miR-222-3p, mmu-miR-223-3p,
mmu-miR-24-3p, mmu-miR-25-3p, mmu-miR-26a-1-3p, mmu-miR-26a-5p, mmu-miR-290a-5p, mmu-miR-292a-5p, mmu-miR-297a-5p, mmu-miR-297b-3p, mmu-miR-298-5p, mmu-miR-301b-3p, mmu-miR-3057-3p, mmu-miR-3058-5p, mmu-miR-3060-3p, mmu-miR-3062-5p, mmu-miR-3064-5p, mmu-miR-3065-5p, mmu-miR-3070-2-3p, mmu-miR-3070-3p, mmu-miR-3071-5p, mmu-miR-3082-5p, mmu-miR-3085-3p, mmu-miR-3087-3p, mmu-miR-3089-5p, mmu-miR-30a-5p, mmu-miR-30c-5p,
mmu-miR-30e-5p, mmu-miR-3106-5p, mmu-miR-3108-5p, mmu-miR-3110-5p, mmu-miR-32-5p, mmu-miR-322-5p, mmu-miR-323-3p, mmu-miR-324-3p, mmu-miR-326-3p, mmu-miR-329-3p, mmu-miR-330-5p, mmu-miR-335-3p, mmu-miR-340-3p, mmu-miR-340-5p, mmu-miR-343, mmu-miR-344d-3p, mmu-miR-344e-3p, mmu-miR-3470b, mmu-miR-3471, mmu-miR-3473a, mmu-miR-3473c, mmu-miR-3475-3p, mmu-miR-34b-3p, mmu-miR-34b-5p, mmu-miR-351-5p,
mmu-miR-362-3p, mmu-miR-362-5p, mmu-miR-363-3p, mmu-miR-363-5p, mmu-miR-367-3p, mmu-miR-376c-3p, mmu-miR-381-3p, mmu-miR-3969, mmu-miR-409-5p, mmu-miR-410-3p, mmu-miR-421-3p, mmu-miR-425-5p, mmu-miR-429-3p, mmu-miR-433-3p, mmu-miR-463-3p, mmu-miR-465a-5p, mmu-miR-465b-5p, mmu-miR-465c-5p, mmu-miR-466a-3p, mmu-miR-466a-5p, mmu-miR-466b-3p, mmu-miR-466c-3p, mmu-miR-466d-3p, mmu-miR-466d-5p, mmu-miR-466e-3p,
mmu-miR-466e-5p, mmu-miR-466f-3p, mmu-miR-466g, mmu-miR-466h-5p, mmu-miR-466i-3p, mmu-miR-466i-5p, mmu-miR-466j, mmu-miR-466k, mmu-miR-466l-5p, mmu-miR-466m-3p, mmu-miR-466m-5p, mmu-miR-466n-3p, mmu-miR-466n-5p, mmu-miR-466o-3p, mmu-miR-466p-3p, mmu-miR-466p-5p, mmu-miR-466q, mmu-miR-467f, mmu-miR-467g, mmu-miR-470-5p, mmu-miR-471-3p, mmu-miR-488-3p, mmu-miR-493-3p, mmu-miR-494-3p, mmu-miR-495-3p,
mmu-miR-497a-5p, mmu-miR-503-5p, mmu-miR-5101, mmu-miR-5104, mmu-miR-511-3p, mmu-miR-5110, mmu-miR-5113, mmu-miR-5114, mmu-miR-5119, mmu-miR-5121, mmu-miR-5125, mmu-miR-5126, mmu-miR-5127, mmu-miR-5133, mmu-miR-5134-5p, mmu-miR-5135, mmu-miR-532-3p, mmu-miR-539-3p, mmu-miR-539-5p, mmu-miR-541-5p, mmu-miR-543-3p, mmu-miR-544-5p, mmu-miR-590-3p, mmu-miR-590-5p, mmu-miR-592-5p,
mmu-miR-599, mmu-miR-665-3p, mmu-miR-669a-3-3p, mmu-miR-669a-3p, mmu-miR-669a-5p, mmu-miR-669b-5p, mmu-miR-669c-3p, mmu-miR-669c-5p, mmu-miR-669d-5p, mmu-miR-669f-3p, mmu-miR-669f-5p, mmu-miR-669h-3p, mmu-miR-669k-3p, mmu-miR-669l-5p, mmu-miR-669m-3p, mmu-miR-669m-5p, mmu-miR-669n, mmu-miR-669o-3p, mmu-miR-669p-5p, mmu-miR-673-5p, mmu-miR-677-5p, mmu-miR-686, mmu-miR-692, mmu-miR-6964-3p, mmu-miR-6984-3p,
mmu-miR-7013-3p, mmu-miR-703, mmu-miR-706, mmu-miR-709, mmu-miR-7115-3p, mmu-miR-712-5p, mmu-miR-717, mmu-miR-743a-3p, mmu-miR-743b-3p, mmu-miR-758-3p, mmu-miR-759, mmu-miR-761, mmu-miR-7b-5p, mmu-miR-804, mmu-miR-871-5p, mmu-miR-876-5p, mmu-miR-880-3p, mmu-miR-882, mmu-miR-9-5p, mmu-miR-92a-3p, mmu-miR-92b-3p, mmu-miR-93-5p, mmu-miR-98-5p

microRNA set: ubiquitin-dependent protein catabolic process (GO:0006511)
